GO term: establishment of neuroblast polarity
Species: Macaca mulatta
Database: Gene Ontology annotations
Description: The specification and formation of the apicobasal polarity of a neuroblast cell, a progenitor of the central nervous system.
Identifier: GO:0045200
Synonyms: establishment of neuroblast cell polarity
Parent terms: is a establishment of cell polarity; is a establishment or maintenance of neuroblast polarity
Aspect: biological process
Evidence codes: IEA electronic annotation

Genes annotated directly (1):
- DOCK7 (dedicator of cytokinesis 7): involved in, IEA
